Organism: Homo sapiens
Source: Enrichr library Orphanet Augmented 2021
Set type: genes associated with a disease
Resource: http://www.orphadata.org/

Genes (101):
PHF2 CELF2 EPC2 OGA RFX3 NLRP1 BLTP1 TTBK2 PLCL2 TLE4 AKT3 SLAIN1 MTMR10 HECA GPR162 DOP1A LRRC4 FBXO11 KBTBD11 TMEM121B PLXNC1 TMEM170B TMOD2 SYNE1 MSL1
PPM1A PELI2 S1PR1 IQSEC1 SNN AGTPBP1 C9orf72 ADCY10P1 NCOA1 PAFAH1B1 CDKN1B ZBTB18 EZH1 NTNG2 SATB1 PPP1R16B SIK3 KLHL2 SPOCK2 MARCHF8 ZNF853 MTMR3 SYT11 GNG2 GLT1D1
DENND11 SESN3 RASSF2 PPP3CB PJA2 PRDM8 SLC12A6 HPCAL4 ZBTB44 CNKSR2 ZDHHC2 OLIG1 KLF13 KLHL3 RUFY3 SSH2 RERE ADD1 PPP3R1 FAM168A SEZ6L CDK5R1 KLF12 FOXO4 SNRK
SAP30L DYRK1A SYNJ1 FRY ABCD2 SOS2 WDTC1 ATP8A1 ZDHHC17 RNF146 GPRASP1 CAMK4 INPP4A KCNA2 DDX17 MARF1 POU6F1 AGO4 KIF21B KCTD12 BRAF KIAA0232 MTURN TSPOAP1 RNF175
RNF38

Gene set: Distal monosomy 1q ORPHA:36367
